Organism: Homo sapiens
Source: Harmonizome dataset Biocarta Pathways
Set type: pathway
Association: protein-pathway associations from curated pathways
Measurement: association by literature curation

Genes (26):
- AKT1 (AKT serine/threonine kinase 1)
- BDNF (brain derived neurotrophic factor)
- BORCS8-MEF2B (BORCS8-MEF2B readthrough)
- CREB1 (cAMP responsive element binding protein 1)
- GRB2 (growth factor receptor bound protein 2)
- HRAS (HRas proto-oncogene, GTPase)
- MAP2K1 (mitogen-activated protein kinase kinase 1)
- MAP2K2 (mitogen-activated protein kinase kinase 2)
- MAP2K5 (mitogen-activated protein kinase kinase 5)
- MAPK1 (mitogen-activated protein kinase 1)
- MAPK3 (mitogen-activated protein kinase 3)
- MAPK7 (mitogen-activated protein kinase 7)
- MEF2A (myocyte enhancer factor 2A)
- MEF2C (myocyte enhancer factor 2C)
- MEF2D (myocyte enhancer factor 2D)
- NGF (nerve growth factor)
- NTF3 (neurotrophin 3)
- NTRK1 (neurotrophic receptor tyrosine kinase 1)
- PDPK1 (3-phosphoinositide dependent protein kinase 1)
- PIK3CA (phosphatidylinositol-4,5-bisphosphate 3-kinase catalytic subunit alpha)
- PIK3R1 (phosphoinositide-3-kinase regulatory subunit 1)
- PLCG1 (phospholipase C gamma 1)
- RAF1 (Raf-1 proto-oncogene, serine/threonine kinase)
- RPS6KA1 (ribosomal protein S6 kinase A1)
- SHC1 (SHC adaptor protein 1)
- SOS1 (SOS Ras/Rac guanine nucleotide exchange factor 1)

Set: role of erk5 in neuronal survival pathway
